IRGM (Homo sapiens): relations recorded in curated interaction databases

IRGM interacts with AMBRA1 (BioGRID) [PMID 25891078]; ATG10 (BioGRID) [PMID 22174682]; ATG14 (BioGRID) [PMID 25891078]; ATG16L1 (BioGRID) [PMID 25891078]; ATG5 (BioGRID) [PMID 22174682]; BECN1 (BioGRID) [PMID 25891078]; CAMKK1 (BioGRID) [PMID 33961781]; CFL1 (IntAct/BioGRID) [PMID 30021884]; HOXD13 (BioGRID) [PMID 33961781]; MAP1LC3C (BioGRID) [PMID 22174682]; NOD1 (BioGRID) [PMID 25891078]; NOD2 (BioGRID) [PMID 25891078]; OPTN (IntAct) [PMID 32814053]; RALGAPB (BioGRID) [PMID 33961781]; RIGI (BioGRID) [PMID 25891078]; SH3GLB1 (BioGRID) [PMID 22174682]; TLR3 (BioGRID) [PMID 25891078]; ULK1 (BioGRID) [PMID 25891078].